Organism: Sus scrofa
Source: Gene Ontology annotations
Aspect: biological process
Evidence codes: IBA biological aspect of ancestor; IEA electronic annotation

Genes annotated directly (4):
- GNA11 (G protein subunit alpha 11): involved in, IBA
- DRD1 (dopamine receptor D1): involved in, IEA
- GNA15 (G protein subunit alpha 15): involved in, IBA
- DRD4 (dopamine receptor D4): involved in, IEA

GO term: phospholipase C-activating dopamine receptor signaling pathway
A phospholipase C-activating receptor G protein-coupled receptor signaling pathway initiated by dopamine binding to its receptor on the surface of a target cell, and ending with the regulation of a downstream cellular process, e.g. transcription.
Identifier: GO:0060158
Parent terms: is a phospholipase C-activating G protein-coupled receptor signaling pathway; is a G protein-coupled dopamine receptor signaling pathway
